Organism: Homo sapiens
Source: Harmonizome dataset GeneRIF Biological Term Annotations
Set type: biological term
Association: gene-biological term associations from literature-supported statements describing functions of genes
Measurement: association by literature curation

Genes (32):
ATP5PF, COX15, ECHS1, GTPBP3, LRPPRC, MT-ATP6, MT-CO3, MT-ND2, MT-ND3, MT-ND5, MT-ND6, MT-TI, MT-TW, MTFMT, MTOR, NDUFAF2, NDUFAF5, NDUFAF6, NDUFS1, NDUFS2, NDUFS3, NDUFS4, NDUFS7, NDUFV1, PET100,
PEX6, POLG, SLC19A3, SRSF2, SURF1, TACO1, TSFM

Gene set: leigh
